Organism: Caenorhabditis elegans
Source: WormEnrichr library GO Biological Process AutoRIF Predicted zscore
Set type: genes predicted for the term from their co-expression with genes already linked to it

Genes (200):
act-2, age-1, air-1, aka-1, ani-1, ani-2, athp-2, brf-1, C04B4.2, C08F8.3, C27C12.3, C27D9.1, C49F5.6, C50B6.3, C50E3.5, C50F2.2, cdc-25.1, cdc-48.1, cec-10, ced-3, cgh-1, cpb-3, cpna-3, crml-1, cyb-2.1,
cyb-2.2, cyk-4, D1044.6, D2030.8, daf-18, deps-1, dna-2, dnj-5, drp-1, dscc-1, dut-1, dvc-1, ect-2, edc-3, egg-3, egg-6, ekl-5, era-1, ergo-1, exo-1, F02E8.4, F07H5.10, F14H3.5, F23D12.2, F26G1.1,
F30F8.1, F31F6.2, F41G3.6, F45F2.10, F46B6.5, F48A11.4, F52B5.2, F55A12.5, F56C9.3, fsn-1, gex-5, gla-3, gld-3, gldr-2, glp-1, gls-1, gon-14, gon-4, gpd-1, H04D03.2, hcp-1, hira-1, hop-1, hpo-40, hrde-1,
hrpk-2, hsr-9, icp-1, ifet-1, ima-1, ima-2, ints-2, inx-14, isw-1, K09E3.7, K12D12.5, kin-4, klp-19, lag-1, larp-5, let-99, lex-1, lotr-1, marc-3, mbtr-1, meg-1, meg-2, meg-4, memi-1, mes-1,
mes-4, mex-1, mex-5, mex-6, mig-5, mip-1, mip-2, mre-11, mut-7, nasp-2, nefr-1, nemp-1, nos-1, npp-10, npp-14, npp-7, npp-8, npp-9, nse-1, ntl-2.2, nyn-2, oma-2, oops-1, orc-1, orc-4,
par-3, pash-1, pgap-1, pgm-3, picc-1, pie-1, pig-1, plk-1, pold-1, pos-1, pph-4.2, pqn-59, ptr-2, puf-5, puf-6, puf-7, pup-2, R05H10.3, R09A8.2, R119.1, rad-51, rad-54.L, rcor-1, rga-3, rict-1,
rmh-1, rnp-8, rpt-1, rsa-2, samp-1, scc-1, sep-1, set-14, smc-6, snpc-1.2, spn-4, sqv-5, sumv-1, sun-1, sup-17, T11G6.5, T12C9.7, T13F2.6, tbc-2, tbp-1, tcab-1, tdpt-1, tim-1, trcs-2, uba-1,
ufd-3, ulp-2, usip-1, usp-46, usp28, W03C9.2, W06B4.1, wago-1, wdr-4, wdr-5.3, wee-1.3, xnd-1, xpf-1, Y14H12B.2, Y24F12A.1, Y43E12A.3, Y50D4C.6, ZC53.1, zif-1, ZK524.4, ZK616.5, ztf-8, zwl-1, zyg-11, zyg-12

Gene list: protein dephosphorylation (GO:0006470)
